GO term: microvillar actin bundle
Species: Caenorhabditis elegans
Database: Gene Ontology annotations
Description: A parallel bundle of actin filaments at the core of a microvillus.
Identifier: GO:0097516
Parent terms: is a actin filament bundle of actin-based cell projection; part of microvillus
Aspect: cellular component
Evidence codes: IDA direct assay

Genes annotated directly (1):
- act-5 (Actin): located in, IDA PMID:15872090
